Gene set: MP_ENHANCED_OSTEOBLAST_DIFFERENTIATION
Species: Mus musculus
Database: MSigDB 2026.2.Mm, Mammalian Phenotype Ontology
Description: increased ability or increased rate of production of skeletogenic cells that secrete osteoid, are capable of producing mineralized (hydroxyapatite) matrix, are located adjacent to or within osteoid tissue, and arise from the transformation of a preosteoblast cell
Exact source: MP:0011710

Members (15):
- Ano5 (anoctamin 5)
- Axin2 (axin 2)
- Tmem64 (transmembrane protein 64)
- Wwp1 (WW domain containing E3 ubiquitin protein ligase 1)
- Gsk3b (glycogen synthase kinase 3 beta)
- Zfp467 (zinc finger protein 467)
- Fgfr3 (fibroblast growth factor receptor 3)
- Naa10 (N(alpha)-acetyltransferase 10, NatA catalytic subunit)
- Mir185 (microRNA 185)
- Egfr (epidermal growth factor receptor)
- Cebpb (CCAAT/enhancer binding protein beta)
- Cnn1 (calponin 1)
- Fgfr2 (fibroblast growth factor receptor 2)
- Tmem53 (transmembrane protein 53)
- Cxxc5 (CXXC finger 5)
